Postoperative ileus
Homo sapiens, DisGeNET, all sources

UMLS: C0400877
Class: Disease or Syndrome

Score below 0.1, mostly text-mined (17):
IL1B, CRP, ELAVL1, FTH1, HMOX1, HTR4, IL6, IL10, JAK1, OPRM1, TCF21, TLR4, TRPM2, GHS, MAPKAPK2, AIM2, CORO7
